Gene list: Stage III Breast Cancer AJCC v7
Species: Homo sapiens
Database: Enrichr library DisGeNET
Set type: genes associated with a disease
Resource: https://www.disgenet.org

Genes (9):
- BRCA1 (BRCA1 DNA repair associated)
- BCL2 (BCL2 apoptosis regulator)
- MDM2 (MDM2 proto-oncogene)
- TP53 (tumor protein p53)
- PGR (progesterone receptor)
- CHEK2 (checkpoint kinase 2)
- ERBB2 (erb-b2 receptor tyrosine kinase 2)
- CYP19A1 (cytochrome P450 family 19 subfamily A member 1)
- MT-CO2 (mitochondrially encoded cytochrome c oxidase II)
